Compounds and their targets, Probes & Drugs
Organism: Homo sapiens

PD006147: GSK3B (biochemical pActivity 8.64)
PD005093: GSK3B (biochemical pActivity 8.7); CDK2 (biochemical pActivity 6.21)
CHIR-98023: GSK3B (biochemical pActivity 9.02)
YW1128: GSK3B (cellular pActivity 5.37); WNT3A (cellular pActivity 8.39)
PROTAC GSK-3β Degrader-1: GSK3B (cellular pActivity 5.64)
PG1: GSK3B (cellular pActivity 6.06)
PG2: GSK3B (cellular pActivity 6.19)
PD215675: GSK3B (cellular pActivity 6.34)
PG5: GSK3B (cellular pActivity 6.53)
PG3: GSK3B (cellular pActivity 6.62)
PD215676: GSK3B (cellular pActivity 6.75)
PD172819: GSK3B (cellular pActivity 6.96); GSK3A (cellular pActivity 7.42)
PG18: GSK3B (cellular pActivity 6.98)
PG17: GSK3B (cellular pActivity 7.01)
PG21: GSK3B (cellular pActivity 7.08)
PG23: GSK3B (cellular pActivity 7.1)
PG9: GSK3B (cellular pActivity 7.1)
PD215674: GSK3B (cellular pActivity 7.1)
PG19: GSK3B (cellular pActivity 7.14)
PG14: GSK3B (cellular pActivity 7.14)
PG16: GSK3B (cellular pActivity 7.15)
PG20: GSK3B (cellular pActivity 7.16)
PG7: GSK3B (cellular pActivity 7.2)
PG6: GSK3B (cellular pActivity 7.31)
PG22: GSK3B (cellular pActivity 7.33)
PG10: GSK3B (cellular pActivity 7.56)
PG15: GSK3B (cellular pActivity 7.62)
PG11: GSK3B (cellular pActivity 7.71)
PD136228: GSK3B (covalent)
PD136230: GSK3B (covalent)
PD169491: GSK3B (covalent)
PD169497: GSK3B (covalent)
PD224680: GSK3B (covalent)
PD136229: GSK3B (covalent; biochemical pActivity 4.3)
PD224679: GSK3B (covalent; biochemical pActivity 4.7)
PD224678: GSK3B (covalent; biochemical pActivity 4.77)
PD224670: GSK3B (covalent; biochemical pActivity 4.82)
PD224677: GSK3B (covalent; biochemical pActivity 4.82)
PD136218: GSK3B (covalent; biochemical pActivity 4.87)
PD224674: GSK3B (covalent; biochemical pActivity 5.12)
